Panel: Malignant Hyperthermia Susceptibility
Organism: Homo sapiens
Source: PanelApp Australia gene panels (green: diagnostic grade; amber: borderline; red: low evidence)
This panel contains genes that are established causes of malignant hyperthermia susceptibility (MHS). It can be used when the clinical and laboratory findings suggest a diagnosis of MHS, such as a positive muscle biopsy contracture test or positive family history. This panel is used by the Royal Melbourne Hospital. The Skeletal Muscle Channelopathies, Rhabdomyolysis, or Myopathy panels may considered where the clinical presentation is less clearly indicative of malignant hyperthermia.
Parent terms: is a Neurology and neurodevelopmental disorders

Genes on the panel (7):
- ASPH (aspartate beta-hydroxylase): amber, (monoallelic; Exertional heat illness; malignant hyperthermia susceptibility, MONDO:0018493, ASPH-related) PMID:35697689
- ATP2A1 (ATPase sarcoplasmic/endoplasmic reticulum Ca2+ transporting 1): amber, (biallelic; Brody myopathy MIM#601003) PMID:32040565
- CACNA1S (calcium voltage-gated channel subunit alpha1 S): green, (monoallelic; {Malignant hyperthermia susceptibility 5} MIM#601887) PMID:20301325
- CACNB1 (calcium voltage-gated channel auxiliary subunit beta 1): red, (unknown; Malignant hyperthermia susceptibility)
- RYR1 (ryanodine receptor 1): green, (monoallelic; {Malignant hyperthermia susceptibility 1} MIM#145600) PMID:20301325
- STAC3 (SH3 and cysteine rich domain 3): green, (biallelic; Myopathy, congenital, Baily-Bloch	MIM#255995) PMID:30168660 PMID:32898259
- TRPV1 (transient receptor potential cation channel subfamily V member 1): amber, (monoallelic; Malignant hyperthermia susceptibility) PMID:29930394 PMID:32471784
